# L-methionine (S)-S-oxide reductase activity

Organism: Pseudomonas aeruginosa PAO1
Source: Gene Ontology annotations
Aspect: molecular function
Evidence codes: IBA biological aspect of ancestor; IEA electronic annotation

Catalysis of the reaction: [thioredoxin]-disulfide + L-methionine + H2O = L-methionine (S)-S-oxide + [thioredoxin]-dithiol.

Genes annotated directly (1):
- msrA (peptide methionine sulfoxide reductase): enables, IBA; IEA

Identifier: GO:0033744
Synonyms: methionine-S-oxide reductase activity
Parent terms: is a oxidoreductase activity, acting on a sulfur group of donors, disulfide as acceptor
